Organism: Homo sapiens
Source: ChEA3 tissue library, urinary
Content: genes co-expressed with the factor in samples of this tissue

Co-expressed genes (300):
SHPRH, GPATCH2L, TAS2R30, INVS, NPAT, ATM, DMTF1, RP11-226E21.4, RALGAPA1P1, RBM41, THADA, PIGFP2, RP11-578F21.1, ERCC6L2, BRD7P4, MCPH1, RP11-1174L13.2, GARNL3, TAS2R13, TAS2R19, BMS1P1, CCDC66, NANOGP5, MCM9, PROX2,
NKTR, TAS2R43, RP4-814D15.1, POLK, MGA, AFG2A, QRSL1P3, SECISBP2, DDX18P1, TMEM161B, TAS2R31, SPICE1, MTND2P26, MTND1P32, RPL7P49, CEP152, RRN3P1, SMG1, RP11-526D8.11, RP11-288K12.1, ZNF484, PHF20L1, TAS2R46, N4BP2L2, LINS1,
RP11-673D15.8, RP11-474L11.5, TAS2R15P, RAD51B, MON2, ZNF81, TAS2R63P, HACE1, RP11-454F8.2, ANGEL2, RUFY2, ZNF546, ZNF407, ZNF708, SLC2A3P4, NIP7P3, PTBP2, SBF2, ATP8A2P2, ZFYVE26, MYSM1, KMT2A, CLDN20, AC002400.1, NHLRC2,
ZNF451, PIK3C3, ZNF37BP, RP11-33B1.1, TAS2R64P, XRN1, CENPC, PFN1P2, ZFX, GPR22, NPIPB4, KCNRG, C6orf163, KANSL1, GCNT7, MTND4P32, CLASP2, RP11-484D2.3, VPS13A, ZNF235, TIMM23B, HELZ, MBD5, MTND2P2, RP11-477E3.2,
REC114, RP11-72B4.2, ARL17B, KMT2C, STAG3L5P, GPR135, ALMS1, LRRC37A2, PIAS2, RAPGEF6, TAS2R20, RP11-75A9.3, GK5, BTBD18, ECT2L, RAB11FIP1P1, CEP295, PHF3, RP11-526K21.2, RP3-472M2.2, SMG1P7, REV3L, RP11-801G16.2, RP11-147I3.1, TMEM67,
RPL35AP31, ZC3H14, RP11-271K11.5, GTPBP10, TAS2R14, LRRC37B, CENATAC, AHI1, ZNF587B, MTCO1P19, ZNF207, S100PBP, MMS22L, RP5-916O11.3, RP3-449O17.1, TENT2, CRLF3, MAPKAPK5, NPHP3, SMC5, CFLAR, LRIG2, CTD-2026D20.3, AGO3, SLC60A2,
TTN, RP11-849H4.2, ZNF721, DNAJC24, BPTF, ZNF264, RP11-665C16.1, ZNF621, CEP83, MTCYBP32, RP11-123N4.4, UBN2, ZNG1F, RP11-420K10.1, TNPO1P1, XRRA1, DNAH14, TRDMT1, PCNX1, HNRNPRP1, ZNF225, ICE2, USP45, NPM1P26, RP11-210N13.1,
RGPD8, UBE3D, ZNF780B, TAS2R50, MPV17L, MYCBP2, FAM151B, AKAP9, RP11-437B10.1, HAUS3, SRMP2, RP11-73E6.2, FCF1P5, ANKRD36B, GJA1P1, CSPG4P12, AC002543.2, NCOR1, ANKRD36C, RP11-263K4.1, HERC4, LRCH3, OXNAD1, TRAF5, ZNF891,
ZNF17, CTD-2540L5.9, ZSCAN23, NAPB, ZNF417, RP5-1100E15.4, PARP8, PTCD3, ZNF619, CARD8, ZNF557, EP400P1, CEP43, FBXO22, WDR7, ESR2, RP11-115C21.4, KRIT1, BCLAF3, PAPOLG, OSTCP8, MTCO3P15, ALG13, INTS4, RP11-436M15.1,
BMP2KL, RP11-231N9.1, KRT18P31, UBR2, ZNF605, CEP97, ANKRD36, RPSAP6, KRABD4, LRRC37A3, HERC2P9, AKAP6, ZNF510, TTC21B, ZNF429, CEP57L1, C11orf65, DNAJB7, DCDC2B, ZNF431, SUZ12P1, OR2D3, HNRNPH1, ZNF75D, HMGB1P14,
USP15, ZNF514, SLC35A3, MPHOSPH9, ZNF675, RP11-274B21.1, AVIL, PAXIP1, ETF1P2, NPIPB9, ATF7IP, CLK4, ZNF790, GIT2, WDR27, ATG2B, GS1-124K5.2, EDRF1, STARD9, VPS8, ZNF559-ZNF177, AC002075.3, CPLANE1, PSMD10P1, MRTFB,
ZFAND4, POLR1HASP, TRIM52, RP5-1163L11.2, ARL17A, RP11-677M14.6, TOR1AIP2, SCAI, ZNF292, ZNF559, MTERF1, RP11-829H16.5, RP11-115P21.1, RP11-453N18.1, PTAR1, SRP72P2, RP11-5N19.3, MTBP, MED17, MTCO2P15, ZNF814, ZNF283, HNRNPA1P15, TTLL7, ZNG1A

Transcription factor: ZNF782 (zinc finger protein 782)
